Gene-disease associations from all sources, text mining included, DisGeNET
Organism: Homo sapiens

Congenital esotropia: TYR, TYRP1
Congenital eventration of diaphragm: FBN1
Congenital eye disorders (excl glaucoma): FOXE3, NR2E1
Congenital facial asymmetry: CHD7, ACSL3, IRF6, TCOF1, TWIST1
Congenital finger flexion contractures: CAPN3, TNNI2, PRG4, KCNK9, PIEZO2
Congenital flat foot: ALDH18A1, AUTS2
Congenital foot contraction deformities: BICD2
Congenital foot contractures: ZC4H2
Congenital glenoid dysplasia: PDGFB
Congenital heart disease (variable): TBX5
Congenital heart disease in children: NFATC1, TBX20, CD276
Congenital hemangioma: GNAQ, GNA11, NTRK1, SLC2A1, VEGFA
Congenital hemangiomatosis: GNA11
Congenital hereditary endothelial dystrophy: SLC4A11, OVOL2, VSX1, COL8A2, CDK13
Congenital hereditary endothelial dystrophy,CHED 2: SLC4A11
Congenital hereditary muscular dystrophy: COL6A3
Congenital hernia: AR
Congenital hyperthyroidism: TSHR
Congenital hypertrophy: NSD1, DIS3L2
Congenital hypertrophy of left ventricle: ABCC9
Congenital hypertrophy of retinal pigment epithelium: APC, MUTYH, FAP, CTNNB1, RPE
Congenital hypogammaglobulinemia: BTK
Congenital hypoparathyroidism: TBCE, GCM2, FAM111A, GH1, PTH
Congenital hypopigmentation: TYR
Congenital hypoplasia of aortic arch: NKX2-5, GJA1, ARID1A, PUF60
Congenital hypoplasia of bile duct: JAG1, GGTLC1, LOC102724197
Congenital hypoplasia of part of brain: ZIC1, TUBB2B
Congenital hypoplasia of pulmonary artery: MGP, FHL1, GHR, VEGFA
Congenital hypoplasia of tricuspid valve: GATA6, ARID1A
Congenital hypothyroidism with ectopic thyroid: DUOX2
Congenital hypothyroidism without goiter: IGSF1
Congenital idiopathic intestinal pseudoobstruction: FLNA
Congenital insufficiency of pulmonary valve: PTPN11
Congenital intestinal obstruction: RET
Congenital junctional epidermolysis bullosa-pyloric atresia syndrome: AFP
Congenital leptin deficiency: LEP, MC4R, LEPR
Congenital lip pits: IRF6, GRHL3, TFAP2A, CPO
Congenital listeriosis: TNF, LXN
Congenital lymphatic malformation: TSC2
Congenital macrocheilia: GNAQ
